Set: GOMF_PURINE_RIBONUCLEOTIDE_TRANSMEMBRANE_TRANSPORTER_ACTIVITY
Species: Homo sapiens
Database: MSigDB 2026.2.Hs, GO molecular function
Description: purine ribonucleotide transmembrane transporter activity
Exact source: GO:0005346

Members (22):
SLC25A5, SLC35B2, SLC25A6, SLC35B3, SLC25A31, SLC17A9, SLC25A17, SLC25A4, ANKH, SLC25A25, ABCC5, PANX1, SLC19A1, LRRC8A, SLC25A41, ABCC11, SLC25A24, SLC35B1, SLC25A42, ABCC4, SLC46A2, SLC25A23
